Organism: Homo sapiens
Source: DisGeNET, all sources
Class: Finding

Score 0.1 to 0.3 (20):
ATRX COL3A1 COL6A1 COL6A2 COL6A3 COL12A1 DDX3X BPTF FBN1 LFNG TRPS1 USP9X EFTUD2 SLC9A6 HYOU1 MAPK8IP3 PACS1 RNASEH2B WDR73 KANSL1

Disease: Slender finger
UMLS: C1857482
